Organism: Candidozyma auris
Source: Gene Ontology annotations
Aspect: biological process
Evidence codes: IEA electronic annotation

Genes annotated directly (1):
- B9J08_000670: acts upstream of or within, IEA

GO term: nucleoside triphosphate catabolic process
The chemical reactions and pathways resulting in the breakdown of a nucleoside triphosphate, a compound consisting of a nucleobase linked to a deoxyribose or ribose sugar esterified with triphosphate on the sugar.
Identifier: GO:0009143
Synonyms: nucleoside triphosphate breakdown; nucleoside triphosphate catabolism; nucleoside triphosphate degradation
Parent terms: is a catabolic process; is a nucleoside triphosphate metabolic process
